GO0044255 cellular lipid metabolic process
Homo sapiens, miEAA, miRWalk GO mature

microRNAs (133):
hsa-let-7b-5p, hsa-let-7c-5p, hsa-let-7d-5p, hsa-let-7e-5p, hsa-miR-1-3p, hsa-miR-100-5p, hsa-miR-101-3p, hsa-miR-103a-3p, hsa-miR-106b-5p, hsa-miR-10a-3p, hsa-miR-10a-5p, hsa-miR-10b-5p, hsa-miR-122-5p, hsa-miR-1226-3p, hsa-miR-1229-3p, hsa-miR-124-3p, hsa-miR-125b-5p, hsa-miR-1260b, hsa-miR-1268a, hsa-miR-128-3p, hsa-miR-1301-3p, hsa-miR-1303, hsa-miR-130b-3p, hsa-miR-130b-5p, hsa-miR-132-3p,
hsa-miR-137-3p, hsa-miR-139-5p, hsa-miR-141-3p, hsa-miR-142-3p, hsa-miR-145-5p, hsa-miR-148b-3p, hsa-miR-149-5p, hsa-miR-151a-3p, hsa-miR-152-3p, hsa-miR-155-5p, hsa-miR-15a-5p, hsa-miR-15b-5p, hsa-miR-16-5p, hsa-miR-17-3p, hsa-miR-17-5p, hsa-miR-181a-5p, hsa-miR-182-5p, hsa-miR-183-5p, hsa-miR-186-5p, hsa-miR-18a-3p, hsa-miR-18a-5p, hsa-miR-191-5p, hsa-miR-192-5p, hsa-miR-193b-3p, hsa-miR-196a-5p,
hsa-miR-197-3p, hsa-miR-19a-3p, hsa-miR-19b-3p, hsa-miR-204-5p, hsa-miR-205-5p, hsa-miR-20a-5p, hsa-miR-21-5p, hsa-miR-210-3p, hsa-miR-211-5p, hsa-miR-2110, hsa-miR-215-5p, hsa-miR-218-5p, hsa-miR-22-3p, hsa-miR-221-3p, hsa-miR-222-3p, hsa-miR-224-5p, hsa-miR-23a-3p, hsa-miR-23b-3p, hsa-miR-24-3p, hsa-miR-26a-5p, hsa-miR-26b-5p, hsa-miR-27a-3p, hsa-miR-27b-3p, hsa-miR-296-3p, hsa-miR-29b-3p,
hsa-miR-29c-3p, hsa-miR-30a-5p, hsa-miR-30b-5p, hsa-miR-30c-5p, hsa-miR-30d-5p, hsa-miR-31-3p, hsa-miR-31-5p, hsa-miR-3176, hsa-miR-32-5p, hsa-miR-320a-3p, hsa-miR-320b, hsa-miR-324-3p, hsa-miR-324-5p, hsa-miR-326, hsa-miR-331-3p, hsa-miR-335-5p, hsa-miR-339-5p, hsa-miR-33a-5p, hsa-miR-33b-5p, hsa-miR-340-5p, hsa-miR-34a-5p, hsa-miR-361-5p, hsa-miR-370-3p, hsa-miR-375-3p, hsa-miR-378a-3p,
hsa-miR-421, hsa-miR-422a, hsa-miR-423-3p, hsa-miR-423-5p, hsa-miR-455-3p, hsa-miR-455-5p, hsa-miR-484, hsa-miR-504-5p, hsa-miR-519d-3p, hsa-miR-590-3p, hsa-miR-613, hsa-miR-615-3p, hsa-miR-652-3p, hsa-miR-7-5p, hsa-miR-744-5p, hsa-miR-758-3p, hsa-miR-760, hsa-miR-769-3p, hsa-miR-769-5p, hsa-miR-874-3p, hsa-miR-877-3p, hsa-miR-877-5p, hsa-miR-9-5p, hsa-miR-92a-3p, hsa-miR-92b-3p,
hsa-miR-92b-5p, hsa-miR-93-3p, hsa-miR-93-5p, hsa-miR-935, hsa-miR-942-5p, hsa-miR-96-5p, hsa-miR-98-5p, hsa-miR-99a-5p
